Organism: Xenopus tropicalis
Source: Alliance of Genome Resources disease annotations
Evidence codes: IEA electronic annotation

Associated genes (13):
- adrb2 (adrenoceptor beta 2): implicated via orthology, IEA based on ADRB2 (Hsa)
- afap1 (actin filament associated protein 1): implicated via orthology, IEA based on AFAP1 (Hsa)
- tap1 (transporter 1, ATP-binding cassette, sub-family B (MDR/TAP)): implicated via orthology, IEA based on TAP1 (Hsa)
- tnf (tumor necrosis factor): implicated via orthology, IEA based on TNF (Hsa)
- il10 (interleukin 10): marker via orthology, IEA based on IL10 (Hsa)
- gmds (GDP-mannose 4,6-dehydratase): implicated via orthology, IEA based on GMDS (Hsa)
- mthfr (methylenetetrahydrofolate reductase (NAD(P)H)): implicated via orthology, IEA based on MTHFR (Hsa)
- meis2 (Meis homeobox 2): implicated via orthology, IEA based on MEIS2 (Hsa)
- optn (optineurin): implicated via orthology, IEA based on OPTN (Hsa)
- apoe (apolipoprotein E): implicated via orthology, IEA based on APOE (Hsa)
- myoc (myocilin, trabecular meshwork inducible glucocorticoid response): implicated via orthology, IEA based on MYOC (Hsa), Myoc (Mmu)
- cdkn2b (cyclin-dependent kinase inhibitor 2B): implicated via orthology, IEA based on CDKN2B (Hsa)
- pon2 (paraoxonase 2): implicated via orthology, IEA based on PON1 (Hsa)

Further genes annotated to more specific terms (45):
col18a1, bdnf, nos3, gpnmb, eln1, apcs.3, crp.2, apcs.2, esr2, sod1, tyr, cyp1b1, efemp1, ntf4, ogg1, mmp1, gucy1a1, asb10, slc1a1, slc1a3, col6a3, gstm1, ntm, thbs1, lrp2,
cdkn1a, sod2, loxl1, crp.1, adrb1, hspd1, pax6, opa1, adipoq, tp53, wdr36, foxc1, mmp9.2, edn1, cav1, cav2, gstt1, tbk1, acvr1, mbl2

Disease: open-angle glaucoma
A glaucoma characterized by optic nerve damage resulting in progressive loss of visual field and increased pressure in the eye due to trabecular blockage.
Identifier: DOID:1067
Synonyms: compensated glaucoma; compensative glaucoma; glaucoma simplex; Open Angle Glaucomas; simple glaucoma; wide-angle glaucoma
Parent terms: is a glaucoma
Child terms with annotated genes: pigment dispersion syndrome (2); primary open angle glaucoma (36); hydrophthalmos (4); low tension glaucoma (19)
